COLO-679
Homo sapiens, Harmonizome dataset Sanger Dependency Map Cancer Cell Line Proteomics

cell line derived from Melanoma Tumour (Cell Model Passports, SIDM00284)

Link: https://cellmodelpassports.sanger.ac.uk/passports/SIDM00284
Set type: cell line
Association: gene-cell line associations by differential expression of genes across cell lines
Measurement: protein expression by mass spectrometry

Higher abundance (99):
- ACAD11 (acyl-CoA dehydrogenase family member 11)
- ACO2 (aconitase 2)
- ACSL1 (acyl-CoA synthetase long chain family member 1)
- AGK (acylglycerol kinase)
- ANK2 (ankyrin 2)
- ANXA5 (annexin A5)
- ARMC9 (armadillo repeat containing 9)
- ASAH1 (N-acylsphingosine amidohydrolase 1)
- ATN1 (atrophin 1)
- ATP6V0A1 (ATPase H+ transporting V0 subunit a1)
- ATP6V0D1 (ATPase H+ transporting V0 subunit d1)
- ATP6V1A (ATPase H+ transporting V1 subunit A)
- ATP6V1B2 (ATPase H+ transporting V1 subunit B2)
- ATP6V1C1 (ATPase H+ transporting V1 subunit C1)
- ATP6V1D (ATPase H+ transporting V1 subunit D)
- ATP6V1E1 (ATPase H+ transporting V1 subunit E1)
- ATP6V1F (ATPase H+ transporting V1 subunit F)
- ATP6V1G1 (ATPase H+ transporting V1 subunit G1)
- ATP6V1H (ATPase H+ transporting V1 subunit H)
- BCL2L13 (BCL2 like 13)
- CAB39L (calcium binding protein 39 like)
- CDH26 (cadherin 26)
- CDK2 (cyclin dependent kinase 2)
- CNP (2',3'-cyclic nucleotide 3' phosphodiesterase)
- COMT (catechol-O-methyltransferase)
- CTSA (cathepsin A)
- DESI1 (desumoylating isopeptidase 1)
- DHX30 (DExH-box helicase 30)
- EIF1B (eukaryotic translation initiation factor 1B)
- ESRRB (estrogen related receptor beta)
- FABP3 (fatty acid binding protein 3)
- FASN (fatty acid synthase)
- FASTKD2 (FASTK mitochondrial RNA regulator 2)
- FUCA1 (alpha-L-fucosidase 1)
- G3BP2 (G3BP stress granule assembly factor 2)
- GDF15 (growth differentiation factor 15)
- GFM1 (G elongation factor mitochondrial 1)
- GOT1 (glutamic-oxaloacetic transaminase 1)
- GPR143 (G protein-coupled receptor 143)
- GSN (gelsolin)
- GSTO1 (glutathione S-transferase omega 1)
- HABP4 (hyaluronan binding protein 4)
- HADHB (hydroxyacyl-CoA dehydrogenase trifunctional multienzyme complex subunit beta)
- HEXA (hexosaminidase subunit alpha)
- HSP90AA4P (heat shock protein 90 alpha family class A member 4, pseudogene)
- IDH3B (isocitrate dehydrogenase (NAD(+)) 3 non-catalytic subunit beta)
- INTS3 (integrator complex subunit 3)
- KIF23 (kinesin family member 23)
- LARS2 (leucyl-tRNA synthetase 2, mitochondrial)
- LGALS3 (galectin 3)
- MAN1A1 (mannosidase alpha class 1A member 1)
- MAPK1 (mitogen-activated protein kinase 1)
- MCAM (melanoma cell adhesion molecule)
- MED15 (mediator complex subunit 15)
- MICAL1 (microtubule associated monooxygenase, calponin and LIM domain containing 1)
- MSH3 (mutS homolog 3)
- MYH10 (myosin heavy chain 10)
- NES (nestin)
- NEU1 (neuraminidase 1)
- NIT2 (nitrilase family member 2)
- NOAZFP (nucleolar atypical zinc finger)
- NPLOC4 (NPL4 homolog, ubiquitin recognition factor)
- NUDT4 (nudix hydrolase 4)
- PDK3 (pyruvate dehydrogenase kinase 3)
- PEPD (peptidase D)
- PHLDB1 (pleckstrin homology like domain family B member 1)
- PIP4K2A (phosphatidylinositol-5-phosphate 4-kinase type 2 alpha)
- PLIN2 (perilipin 2)
- PPIL2 (peptidylprolyl isomerase like 2)
- PPM1F (protein phosphatase, Mg2+/Mn2+ dependent 1F)
- PPP1R12BP1 (protein phosphatase 1 regulatory subunit 12B pseudogene 1)
- PRKAR1A (protein kinase cAMP-dependent type I regulatory subunit alpha)
- PRKAR1B (protein kinase cAMP-dependent type I regulatory subunit beta)
- PYGB (glycogen phosphorylase B)
- PYM1 (PYM1 exon junction complex associated factor)
- QDPR (quinoid dihydropteridine reductase)
- RAB32 (RAB32, member RAS oncogene family)
- RNA5SP229 (RNA, 5S ribosomal pseudogene 229)
- RPL27 (ribosomal protein L27)
- RPL34 (ribosomal protein L34)
- SCIN (scinderin)
- SFT2D2 (SFT2 domain containing 2)
- SNAP29 (synaptosome associated protein 29)
- SND1 (staphylococcal nuclease and tudor domain containing 1)
- STARD3NL (STARD3 N-terminal like)
- STX7 (syntaxin 7)
- STXBP1 (syntaxin binding protein 1)
- TACO1 (translational activator of cytochrome c oxidase I)
- THEM4 (thioesterase superfamily member 4)
- TIMM50 (translocase of inner mitochondrial membrane 50)
- TIMMDC1 (translocase of inner mitochondrial membrane domain containing 1)
- TMX2 (thioredoxin related transmembrane protein 2)
- TMX4 (thioredoxin related transmembrane protein 4)
- TPRN (taperin)
- TRIP12 (thyroid hormone receptor interactor 12)
- VAT1 (vesicle amine transport 1)
- WDFY1 (WD repeat and FYVE domain containing 1)
- WDR91 (WD repeat domain 91)
- ZC3H6 (zinc finger CCCH-type containing 6)

Lower abundance (97):
- GGT7 (gamma-glutamyltransferase 7)
- U2SURP (U2 snRNP associated SURP domain containing)
- ABI1 (abl interactor 1)
- ACIN1 (apoptotic chromatin condensation inducer 1)
- AHCYL2 (adenosylhomocysteinase like 2)
- NOP10 (NOP10 ribonucleoprotein)
- SNRPD3 (small nuclear ribonucleoprotein D3 polypeptide)
- ARHGAP5 (Rho GTPase activating protein 5)
- TMOD3 (tropomodulin 3)
- SLC25A10 (solute carrier family 25 member 10)
- CXCR4 (C-X-C motif chemokine receptor 4)
- TRIM22 (tripartite motif containing 22)
- TYK2 (tyrosine kinase 2)
- MED23 (mediator complex subunit 23)
- TUBA4A (tubulin alpha 4a)
- SNRNP27 (small nuclear ribonucleoprotein U4/U6.U5 subunit 27)
- STX10 (syntaxin 10)
- GEMIN6 (gem nuclear organelle associated protein 6)
- RBM17 (RNA binding motif protein 17)
- FSAF1 (40S small subunit processome assembly factor 1)
- RPS6KB2 (ribosomal protein S6 kinase B2)
- OGFOD1 (2-oxoglutarate and iron dependent oxygenase domain containing 1)
- SUZ12 (SUZ12 polycomb repressive complex 2 subunit)
- RPP14 (ribonuclease P/MRP subunit p14)
- RREB1 (ras responsive element binding protein 1)
- DHRS13 (dehydrogenase/reductase 13)
- CEP44 (centrosomal protein 44)
- CWC15 (CWC15 spliceosome associated protein)
- SUDS3 (SIN3A corepressor complex component SDS3)
- DGKZ (diacylglycerol kinase zeta)
- ERI1 (exoribonuclease 1)
- SLC23A3 (solute carrier family 23 member 3)
- CPT1A (carnitine palmitoyltransferase 1A)
- MORC2 (MORC family CW-type zinc finger 2)
- AKAP17A (A-kinase anchoring protein 17A)
- LMNB1 (lamin B1)
- RNASEL (ribonuclease L)
- NIPBL (NIPBL cohesin loading factor)
- HINT3 (histidine triad nucleotide binding protein 3)
- CRIP2 (cysteine rich protein 2)
- FILIP1 (filamin A interacting protein 1)
- FAM89A (family with sequence similarity 89 member A)
- TIMP3 (TIMP metallopeptidase inhibitor 3)
- UBR5 (ubiquitin protein ligase E3 component n-recognin 5)
- NFKB2 (nuclear factor kappa B subunit 2)
- ADGB (androglobin)
- EHMT2 (euchromatic histone lysine methyltransferase 2)
- CEP350 (centrosomal protein 350)
- HOXB1 (homeobox B1)
- SRBD1 (S1 RNA binding domain 1)
- POLD3 (DNA polymerase delta 3, accessory subunit)
- DPY30 (dpy-30 histone methyltransferase complex regulatory subunit)
- ANAPC16 (anaphase promoting complex subunit 16)
- PDZD8 (PDZ domain containing 8)
- HMBOX1 (homeobox containing 1)
- EZH2 (enhancer of zeste 2 polycomb repressive complex 2 subunit)
- AGTPBP1 (ATP/GTP binding carboxypeptidase 1)
- ZWINT (ZW10 interacting kinetochore protein)
- GAMT (guanidinoacetate N-methyltransferase)
- RCOR1 (REST corepressor 1)
- MAP7 (microtubule associated protein 7)
- SPAG7 (sperm associated antigen 7)
- LAD1 (ladinin 1)
- NUMA1 (nuclear mitotic apparatus protein 1)
- KIF20A (kinesin family member 20A)
- CHERP (calcium homeostasis endoplasmic reticulum protein)
- EMC9 (ER membrane protein complex subunit 9)
- TRMU (tRNA mitochondrial 2-thiouridylase)
- UBN2 (ubinuclein 2)
- NELFA (negative elongation factor complex member A)
- TSPAN13 (tetraspanin 13)
- SLTM (SAFB like transcription modulator)
- PNP (purine nucleoside phosphorylase)
- ZCCHC8 (zinc finger CCHC-type containing 8)
- HID1 (HID1 domain containing)
- GINS2 (GINS complex subunit 2)
- UTP23 (UTP23 small subunit processome component)
- KRT75 (keratin 75)
- CRACR2B (calcium release activated channel regulator 2B)
- ORC1 (origin recognition complex subunit 1)
- UIMC1 (ubiquitin interaction motif containing 1)
- DRC11 (dynein regulatory complex subunit 11)
- ACSL5 (acyl-CoA synthetase long chain family member 5)
- C9orf40 (chromosome 9 open reading frame 40)
- TRRAP (transformation/transcription domain associated protein)
- HSCB (HscB mitochondrial iron-sulfur cluster cochaperone)
- CROCC (ciliary rootlet coiled-coil, rootletin)
- TTTY16 (testis expressed transcript, Y-linked 16)
- APP (amyloid beta precursor protein)
- SLC12A7 (solute carrier family 12 member 7)
- CHAF1A (chromatin assembly factor 1 subunit A)
- ARHGAP21 (Rho GTPase activating protein 21)
- INTS7 (integrator complex subunit 7)
- LEO1 (LEO1 component of Paf1/RNA polymerase II complex)
- PPIL3 (peptidylprolyl isomerase like 3)
- CDCA3 (cell division cycle associated 3)
- HIPK2 (homeodomain interacting protein kinase 2)
